# D-Norleucine

Organism: Homo sapiens
Source: DSigDB
Evidence: text mining of abstracts

Genes named with it (9):
- CSN2 (casein beta): PMID 22365180, 21214964, 20486267, 20486267, 23346083, 21864407
- PRDX2 (peroxiredoxin 2): PMID 20391526, 22278824, 22713450, 21961834, 24717012, 22560738
- IFNG (interferon gamma): PMID 21546104, 22063880, 22511971, 22079129, 19716181, 19716181
- IL4 (interleukin 4): PMID 22063880, 24070317, 22511971, 20835620, 23777348
- CD4 (CD4 molecule): PMID 20927596, 19811834, 22439329, 20207015, 20835620, 23408524
- INS (insulin): PMID 23406308, 23050662, 24260378, 20935141, 24564396
- IL10 (interleukin 10): PMID 23777348, 24260378, 24898325, 23408524, 23567820
- BRD2 (bromodomain containing 2): PMID 21883514, 22727672, 20926838, 23981138, 21205389, 21924471
- MSTN (myostatin): PMID 23174778, 23739872, 21416152, 22870872, 22870872, 23271624
